CSK (C-terminal Src kinase)
Homo sapiens, KEA3, PTMsigDB library

Content: substrates from PTMsigDB

Substrates (5):
- LCK (LCK proto-oncogene, Src family tyrosine kinase)
- HCK (HCK proto-oncogene, Src family tyrosine kinase)
- SRC (SRC proto-oncogene, non-receptor tyrosine kinase)
- YES1 (YES proto-oncogene 1, Src family tyrosine kinase)
- PTPRC (protein tyrosine phosphatase receptor type C)
